Organism: Rattus norvegicus
Source: miEAA, KEGG mature

microRNAs (11):
rno-miR-21-5p, rno-miR-200a-3p, rno-miR-293-5p, rno-miR-124-3p, rno-miR-206-3p, rno-miR-338-3p, rno-miR-29c-3p, rno-miR-320-3p, rno-miR-1-3p, rno-miR-29b-3p, rno-miR-30e-5p

microRNA set: Dilated cardiomyopathy
